Organism: Homo sapiens
Source: Harmonizome dataset GEO Signatures of Differentially Expressed Genes for Diseases
Set type: disease perturbation
Association: gene-disease associations by differential expression of gene following disease perturbation
Measurement: gene expression by microarray

Increased expression (300):
TMEM179B, TXNDC17, RPS5, CD63, TMEM176B, SARNP, CLIC4, SYNPO, POLR2H, LDLR, MEOX1, ZNF518B, MZT2A, NXPH4, SH3BGRL, HSP90B1, RRAD, NCBP1, ESD, NAB2, UTP4, TSPO, CEBPZ, ANKRD10, WSB2,
RNH1, VAC14, ADGRL2, DRC4, INTS5, TRAPPC3, TEX30, MIDN, COMMD7, DDHD2, RAPSN, MSN, PIGX, AP2M1, USP7, MAEA, FOXO3, RCSD1, RPL10, AP3S1, RAB8A, ANXA4, TUBB2A, RPL7A, LITAF,
ATG5, SDCBP, RRAGC, ZC3H12C, HAUS8, MDFIC, CNOT1, IPO4, CSTB, STAT3, GARS1, DPY30, PNP, SEL1L, BCL10, LYN, MRPL52, BAZ1B, SLC35H1, UBA7, PSMA1, RPUSD4, ILKAP, IL18R1, CDKN1A,
ANPEP, RABGGTB, SFRP2, SSBP2, RASSF5, ARL4A, MRPL16, DDX56, EIF1AX, SERP1, PSMD14, TMEM176A, LRRC59, CPSF2, CYRIB, RAB11A, SAFB, CHD1, MECR, TADA1, ANXA5, ARHGDIA, NHERF1, MOB1A, TMEM37,
KIAA0930, C6orf136, HIVEP1, FNDC3A, RPL6, CDC5L, SLC11A1, YIF1A, TANK, VAMP8, SNX6, ATP6V1C1, MRPS2, SHISA5, KRTCAP2, SLC35B1, SF3A1, EXT1, DAB2, PGAM1, MAST3, IER2, ACLY, SLC12A7, COPZ1,
PTDSS2, EIF2B4, ARID1A, C1R, BTF3, TRMT1, MYO5B, RPL21, IFITM3, SLU7, EIF4E2, NFKB1, ZMAT3, XBP1, MEIS2, RIC8A, AP3B1, NPC2, RXYLT1, MRPL17, RPS10, VPS29, TSPAN13, LIMD1, PLA2G7,
TAGLN2, UBXN4, HNRNPH3, TXNRD2, MLH1, TMCO1, FUBP1, SLPI, RPL8, PDIA3, MYOD1, IRF5, UTP3, CD14, ACTG1, ATP6V1A, CAPG, PDCD7, PSMD6, ORMDL2, SLC61A1, MEF2C, MAFG, VOPP1, PLD3,
RPL7, EN1, TPR, ATXN7L3, GTF2A2, CDR2L, GUSB, FNBP1, TXNDC9, SSU72, PPAN, NEDD9, CYBA, PDPN, DHRS7, NFKB2, ROGDI, CORO1A, PRDX2, C1QC, BABAM1, ACOT9, TOMM70, RPL3, ORC4,
GDAP2, PLD1, TRMT10A, ARPC3, STAB1, UBE2D2, ITGB1BP1, DDHD1, DIO2, NBEAL2, ATP13A3, C3AR1, CYP4F3, SERPINE1, FBLN1, TIPARP, TMEM167A, STT3B, AIP, NTPCR, CAPZA1, TFPI2, PTP4A1, NEK6, WRNIP1,
HAX1, PRKCD, ZNF598, ITGB2, SYNGR1, HINT2, TNFRSF1B, XRCC1, PDIA6, APAF1, PTHLH, PIK3R1, FXYD5, EMG1, MGP, PPIA, FLOT2, CRLF3, HNRNPH2, DNM1L, GGA2, GCH1, CAV3, SH3GLB1, UBE2A,
SLC44A1, TM9SF2, YIPF1, SCPEP1, TUBB6, FTSJ3, ZNF316, ASNSD1, WWTR1, E2F5, CCRL2, ASAH1, SFXN4, LMO2, ARL2BP, SERPINF1, GGCT, GRINA, C6orf62, GPX4, FBXL3, TOMM40, PSME3, HDAC6, TSC22D4,
STRN, SCARB2, LY86, LRP10, UNC93B1, BAZ2A, TUBA1A, TMUB2, DCPS, BAG1, FCGR2B, PXK, COPS7B, PCBP2, RPL13, FKBP11, ISG15, PRMT2IP, LCP1, KIAA2013, RNF166, B4GALT6, NCOA1, SRSF9, KMT5A

Decreased expression (300):
PRNP, CHMP7, CXCL12, DCAF8, PRPF6, MARS1, SPOP, CYB5B, MRPS31, CAPN3, NCOR1, PIN1, PCYOX1, PHKG1, SLC9A8, NLRX1, CCDC28B, RTN4, PPP3R1, ANK1, HDLBP, TOR1AIP2, CPE, COP1, GTF3C1,
NUCB1, G3BP2, PPP3CB, XPO6, RAD17, MRPL48, TST, OSBP, COMMD1, POLE4, TRPC4AP, NDRG1, STIP1, ECPAS, DMD, LAPTM4B, SIAE, WNK2, RRAGA, OSBPL9, COPS7A, TNXB, SLC25A11, TPD52L1, YTHDC1,
ATL2, SNCG, BTRC, PHTF2, RPP30, ENTPD4, NOL7, ISCA2, LSM3, RPP14, YWHAE, EPC1, MLF1, SLC37A4, CAPZA2, TRIO, UBAP1, DCTN6, TMED7, TAF8, COMMD9, MAF1, SLC25A19, ITPA, PADI2,
SCMH1, PUM2, C18orf32, ELL, NUMA1, AKR7A2, RRP7A, RMND5A, NIPSNAP2, DQX1, USP6NL, UBE2R2, ZFP91, CAPZB, DGCR2, RAMP1, FIBP, CA3, IGFBP6, PRPF19, GSTZ1, GPCPD1, HDAC5, DAZAP2, TSNAX,
MRPL27, ZYG11B, GRK5, RNF11, RPAP1, USP3, TOR1B, NUDT19, PXN, LSM1, MED24, BMP6, DHX40, IPO11, SLC6A2, COX16, GLOD4, CSTF1, GPD2, PIAS3, ZFAND5, CLK2, ING4, TALDO1, PPP2R1A,
CCNG2, CAVIN1, RPF1, ANAPC16, MTOR, AIMP2, GET3, CERCAM, ARPP19, CDC16, ELOC, UBA1, ZWINT, RPA2, TM2D2, ATOX1, SGPP1, ANKH, ST6GAL1, PRUNE1, DOCK9, HOPX, DERL1, ART3, ELL2,
ADSS1, SMOC1, LBR, RP9, THOC3, DDX17, PHOSPHO1, PDCD2L, GTF2H4, EIF2A, GLO1, RAF1, CMTM4, POLR2K, NAA40, PTCD2, PTS, LSM14A, ACYP1, PPP1R7, UBAP2, KANSL2, ADIPOR2, PHPT1, GBA1,
PAFAH1B1, CSTPP1, ORMDL3, SART1, ZNF644, GPN3, MYCBP2, CALCRL, AKIRIN2, DDX5, TMEM11, CA14, TNFRSF21, NKIRAS1, COX4I1, SENP6, GNB1, CLEC3B, ANTKMT, ITM2B, SDHB, PDCD2, PDE4DIP, SERBP1, C6orf89,
ZMIZ2, CLK1, P4HA2, GP1BB, CD5L, TIMP3, JAK1, KDM3B, ATRAID, A4GALT, H2AZ2, GTF3A, PEX5, ACTR6, TUT7, TEX261, EIF2B2, GRB2, RBMX, MOCS2, DPF2, ANXA3, FBXW5, SUN2, MSH2,
RHOA, FDFT1, SRPRA, MYO1D, SOD1, GPR37L1, PHLDB1, MSTN, STEEP1, MRPL51, MICOS13, TIMM17B, RSL1D1, ZNF692, ACAA1, DHH, C11orf58, SUCLA2, TDP2, ABCF3, LIMS1, ZSWIM1, PDCD4, RNF123, PRDX3,
SRM, AHNAK, TMED4, CENPBD1P, MBD3, KRTAP3-3, GPAM, SATB1, RNF34, ABHD16A, EVI5, ZNFX1, KRT71, ACYP2, LTAP1, PXMP2, METTL8, XRCC6, NDUFA8, SIAH1, VTA1, CHMP5, LMO7, DDX21, PELI1,
MXI1, GHR, PNKP, FCF1, CTPS2, MFGE8, NSG1, ABCF1, MAD2L1BP, CDC26, EFNA1, IFT172, TBL3, PSMD9, C2CD2, DNAJA1, DNAJC8, BRAP, SARS1, NEU1, VBP1, STC2, KCNJ12, GNAI1, ABL1

Gene set: Duchenne muscular dystrophy (DMD)_Muscle - Striated (Skeletal) - Diaphragm (MMHCC)_GSE1026
Study: GSE1026
Link: http://www.ncbi.nlm.nih.gov/geo/query/acc.cgi?acc=GSE1026
